MP_ABNORMAL_ENDOLYMPHATIC_DUCT_MORPHOLOGY
Mus musculus, MSigDB 2026.2.Mm, Mammalian Phenotype Ontology

any structural anomaly of the small membranous canal, connecting with both saccule and utricle of the membranous labyrinth, passing through the aqueduct of vestibule, and terminating in the endolymphatic sac

Exact source: MP:0006011

Members (30):
Eya1, Gata3, Pax2, Hoxa1, Mafb, Lmx1a, Lmo4, Atp6v1b1, Vangl2, Dlx5, Zeb1, Slc26a4, Efnb2, Fgfr2, Sox9, Smg9, Atp6v0a4, Pax3, Shh, Nr4a3, Tbx1, Pou3f4, Foxi1, Gbx2, Fgf3,
Cachd1, Slc25a13, Traf6, Six1, Hmx3
